# GTF2I (general transcription factor IIi)

Organism: Homo sapiens
Source: ChEA3 tissue library, osteoblast
Content: genes co-expressed with the factor in samples of this tissue

Co-expressed genes (300):
DDX17 NSD3 ZKSCAN8 PCMTD2 RBM5 CROT FBXW2 C6orf89 RBM33 NAPEPLD IFT80 BIVM SP1 SLC38A2 COLQ HP1BP3 ZNF248 RBL2 ZNF10 MBTPS1 ZNF224 FBXL7 ZMAT3 POGZ DCAF8
ZNF418 RBMS1 TTBK2 SESTD1 MIA3 ZNF655 INPP4A SLC25A27 WDR27 PGAP1 CREBZF RNPC3 PAN2 ZNF302 SRSF11 ZKSCAN1 TUT4 TP53INP1 ADD3 FAM8A1 ZNF84 SRGAP2 TEAD1 TSSK4 RCBTB2
UBN2 HGSNAT TMEM248 OVGP1 NKTR ABCC5 TTC14 ZNF251 FBN1 GTF2IP1 RNF103 FYRD1 TIA1 PRKAR1A CCDC39 MID1 RGL4 TTC17 FNBP4 WDR11 GTF2IP4 PAXBP1 SH3YL1 MEGF9 MARCHF6
CCDC146 UBXN4 HECTD4 C2CD5 SUN1 STAG3 CRAMP1 NEO1 ABI2 FAN1 RP11-295P9.13 PNISR PIP4K2B KIAA0232 SEC31B ZNF181 KIF28P RBM39 TAF1 ZNF577 RCOR3 CYP2U1 ZNF615 PJVK EIF4G3
GLIS2 RALGAPB ZNF354C MYSM1 CARF NIPSNAP3B ADAMTS10 SF3B1 AF011889.5 TMEM184C CYP2D6 FAT4 TRIM4 SPIN3 TRAM1 NEK9 CD27 DCAF17 BBS1 CEP68 DPY19L4 TP53BP1 OGA CATSPERE OSBPL7
TRAPPC11 WNK1 VPS36 ZFP90 RP11-848P1.9 SIX4 TDRD6 AMZ2P1 FAM13B ULK2 INTS3 SESN3 LTB4R2 TARBP1 GSTA4 ARHGAP5 TJP1 AHCYL2 USP25 RCBTB1 SLC23A2 OR13E1P IQSEC1 CSAD MPDZ
ZNF334 MASP2 SOS1 FYCO1 RCAN2 GOLM2 FHDC1 RP11-632K20.7 CLIP4 NBPF12 EZH1 SLC5A9 DGKD PTPRM PEAK1 AHSA2P CMTR2 CEP126 RP11-949J7.8 SGSM2 KCTD3 KRIT1 ZNF182 DMTF1 TNS2
UBXN7 TCF7L2 ZBED5 ZNF852 PPM1A SAV1 RIMKLB FGF7 GPRASP1 COL11A2 SUPT7L GABPA HEATR5A OGT RBP5 PRMT2 WDR35 CNTNAP1 SLC23A3 ZFP62 ITGBL1 SUDS3 MAN2A2 SAXO4 SUSD6
TOR1AIP1 AHNAK CYBRD1 CGGBP1 PEX1 KLHDC9 ABCA8 CPD CTD-2623N2.3 DDX5 CACNA1C NF1 UBTD2 MTMR11 PTPN21 MON2 LAMB2 CCNL2 REV1 SPTAN1 PLCD4 TREX2 LANCL1 MRPS31P5 AASDH
MSL1 GALNT1 MMAA ADAM17 NAALADL2 ZNF664 TNRC6A PARP6 SLC35A1 IGFBP5 CICP14 ZNF75D PRPF39 OR2C3 ZFC3H1 SLC27A3 TBC1D10C CCPG1 PLEKHG4 ASAP3 NIPAL2 ARHGEF10 ACAP3 DOP1A SKI
FLRT3 RRAGB ADAMTS13 AMY2B CLCC1 SON LTB4R PPIEL GAB1 NFE2L2 LRRC8D RABL2A FSTL1 LRP1 ZNF540 TBC1D5 LRRK2 TBC1D3B POMT1 LMBRD1 LIMA1 ARHGEF12 PTPRG FBXO11 DCAF5
THBS2 ECM2 ZNF862 SRRM2 SERAC1 FGF14 RP4-800G7.2 HDAC4 BCLAF3 BBS2 N4BP1 IFT172 CRYGS YTHDC2 RANBP9 SNX21 HSPG2 RAB30 ZNF607 TMED10 PIAS1 RP11-795F19.5 ATP11B POLI LRRC56
